Disease: developmental and epileptic encephalopathy 111
Species: Saccharomyces cerevisiae S288C
Database: Alliance of Genome Resources disease annotations
Description: A developmental and epileptic encephalopathy that is characterized by early-onset refractory seizures, global developmental delay, hypotonia, impaired gross motor development, impaired intellectual development, and absent speech and that has material basis in homozygous mutation in the DEPDC5 gene on chromosome 22q12.
Identifier: DOID:0051083
Synonyms: DEE111
Parent terms: is a autosomal recessive disease; is a developmental and epileptic encephalopathy
Evidence codes: IEA electronic annotation

Associated genes (1):
- IML1 (GTPase-activating protein IML1): implicated via orthology, IEA based on DEPDC5 (Hsa)
